microRNA set: rno05210 Colorectal cancer
Species: Rattus norvegicus
Database: miEAA, miRWalk Pathways mature

microRNAs (21):
rno-miR-30e-5p, rno-miR-18a-5p, rno-miR-30c-5p, rno-miR-384-5p, rno-let-7a-5p, rno-miR-30d-5p, rno-miR-378a-3p, rno-miR-133b-3p, rno-miR-30a-5p, rno-miR-15a-5p, rno-miR-30b-5p, rno-miR-322-5p, rno-miR-15b-5p, rno-miR-133a-3p, rno-miR-29a-3p, rno-miR-320-3p, rno-miR-1-3p, rno-miR-16-5p, rno-miR-146a-5p, rno-miR-290, rno-miR-23b-3p
